# mitochondrial matrix

Organism: Homo sapiens
Source: Harmonizome dataset COMPARTMENTS Text-mining Protein Localization Evidence Scores
Set type: cellular component
Association: protein-cellular component associations from automated text-mining of biomedical literature
Measurement: association by text-mining

The gel-like material, with considerable fine structure, that lies in the matrix space, or lumen, of a mitochondrion. It contains the enzymes of the tricarboxylic acid cycle and, in some organisms, the enzymes concerned with fatty acid oxidation. (Gene Ontology, GO_0005759)

Genes (677):
TFAM, POLG, MT-ATP8, TWNK, HVCN1, CS, NPTX2, UCN, NDC1, GJB2, DGUOK, COX6CP4, TYMP, SOD2, OGG1, COX4I1, NRF1, OTC, TFB2M, MTERF1, SLC26A4, POLG2, POLRMT, RRM2B, MPV17,
SSBP1, FXN, SUCLA2, BCKDK, RAG1, PPARGC1A, MFN2, TFB1M, PTGS1, INS, PPARG, ACO2, FAM20C, NDUFA1, TK2, MDH2, DNAH8, SURF1, MDH1, SUCLG1, ARHGAP21, HSPD1, SLC25A4, MFN1, RPS3,
MTHFD1L, UCP2, OPA3, CAT, SIRT1, SIRT3, TIMM44, OPA1, GJB3, MUTYH, CTNNA2, SCAI, HSPA4, OAT, SCO2, TP53, UCP3, GNB1, OGDH, EDNRB, DLD, UCP1, GPX1, WFS1, TRMU,
PPIF, TOP1MT, LONP1, MRPS7, LIG3, NDUFS2, STAB2, MRPL12, UNG, DAP3, GPX4, BAX, TIMM23, DMGDH, GPX5, SRY, GABPB1, CFAP410, LRPPRC, DCK, AMELY, MRPS12, GJB6, EEF1A1, DHFR,
CASP3, TMEM70, HADHA, MTIF3, AMELX, TK1, IMMT, IDH2, DNM1L, COX8A, NDUFA5, HLA-DQA1, NDUFS1, MTHFD1, ETFDH, GAPDH, COX10, SCO1, MTRF1L, TCEA1, MRPL11, MSH2, HSPE1, ANOS1, DECR1,
COX5B, NDUFV1, SYPL1, GFM1, KGD4, ZFY, PDHA1, CPS1, NDUFS3, GART, PIF1, EEF1A1P6, PTCD3, SARDH, HADH, NDUFA9, AIFM1, MTIF2, PUS1, TOP1, PC, EXOG, HGS, DBT, C1QBP,
RPS14, MTPAP, CLPP, COX5A, DNAJC19, PTCD1, GLRX5, GCK, ENDOG, ETHE1, ERAL1, PNPT1, DHODH, ACAA1, APOE, AK3, ACTG1, TRMT10C, TST, FIS1, CRYZ, CTU2, MGAM, GABPA, MTRF1,
ALAS1, DUS3L, TIMM8A, ACTB, INSC, SIRT5, MC1R, MRM1, NDUFAF5, MGME1, MALSU1, MRM3, RIDA, COX11, PPRC1, MRM2, NDUFS7, COXFA4, ELAC2, UQCRFS1, PHB1, COX7A1, KLHL17, RAG2, GSTT4,
FH, ALDH2, NNT, GSTT1, MIPEP, ECI2, SDHC, GCG, CYP2E1, RPS12, TNF, SCCPDH, GLRX2, OTOF, ATP5PO, HK2, SDHD, ZFX, AFG3L2, SLC25A6, RPS11, MTHFR, ESRRA, GOT2, ABCB7,
CASP9, GSR, CD4, COX6A1, NDUFAF1, TDP1, TIMM17A, AVPR2, NFS1, COX15, AKT1, GSTM1, RNASEH1, COX18, C1D, NEIL1, NTHL1, RPS13, GOT1, DLST, MTO1, GPI, SIRT4, BCL2L1, MRPS33,
PPARA, MRPS22, BPGM, SERAC1, MRPL37, BCS1L, SLC25A20, PRDX3, NDUFB8, SPG7, LARS1, DARS2, ALAS2, CHCHD1, NME3, MYH14, MPI, BCKDHB, APEX2, NDUFV2, PARK7, HMOX1, NOS3, JAG2, CBS,
MRPS27, PTCD2, NUDT1, NME4, PRRC2A, LIG4, CRAT, LIG1, RECQL4, HK1, TLR9, NDUFS4, MRPL43, RDH13, AARS1, PINK1, NAA35, PARP1, ACADVL, NDUFS8, NDUFB3, DNTT, NDUFA11, HNF1A, APOLD1,
ATPAF2, TXN, RNASEH2A, LCLAT1, FABP3, HLA-DPB1, SLC25A24, NDUFC2, CLPB, SLIRP, NSUN4, MTG1, FEV, FBXL4, PID1, TERT, SIRT7, UST, NOTCH3, GSTK1, YARS2, ADPRS, SDHB, FGA, ZNF410,
ABCB8, LDHB, CCL1, HIBCH, HTR2A, PRDX5, BNIP3, FST, RAD52, ALB, LRBA, REV3L, F13B, TUFM, DENR, ACAT1, PPM1K, ETFB, TPI1, TMBIM6, COG8, RMND1, RPS5, TIMM17B, ISCU,
SLC25A38, FDX1, SLC25A27, CREB1, COX6B1, PAM16, ECI1, XRCC1, HLA-C, LETM1, NDUFAF4, HIF1A, PITRM1, ATP5F1A, DUS1L, NDUFA7, ADH4, HES2, RPS2, IRS1, AGK, ATM, CPT1A, RPS19, MRPL41,
GDAP1, BRCA1, TOMM40, NME2, RGMB, CYCS, CTU1, ATXN3, PTEN, PHB2, NOTCH4, SREBF1, SULT4A1, NIPSNAP1, GATB, MLH1, GFER, PRORP, NDUFAF6, FCF1, MSRA, RPL10, GLS2, HERC2, CYP2B6,
PARL, SLC25A15, PPA2, CHCHD4, SLC25A3, MTOR, MTRFR, COX17, MFF, GOLPH3, HTT, GLRX, AUH, ATP5PD, POLI, HIBADH, ADH1B, MRPL58, RPF2, NME6, ACAA2, SHMT2, YME1L1, MRPS34, SLC25A2,
MRPL55, MRPL42, MRPL10, ST6GALNAC1, LARS2, PMPCB, MCAT, RYR1, TSPO, IGFL2, PPY2P, PABPC5, ACOT12, IARS1, TIMM9, GADD45GIP1, TXN2, SLC25A11, HCCS, GGN, NCR2, MTERF3, CDSN, GLS, RBP3,
SIRT6, MTRR, PHETA1, ACSS2, OXCT1, MRPL34, SOX13, TRPC4AP, MRPS9, EYA1, DNMT3B, MTFMT, COX7A2, DDX21, MRTO4, EXO1, MRPL38, POU3F4, METAP1D, RDH14, ACSM4, ALDH5A1, UBIAD1, SDHA, SLC25A25,
GSTA4, MRPL27, IDH3B, SIX1, GSTA1, MRPS5, HTRA2, RHOD, IDH1, NDUFA10, PPARGC1B, HAGH, NDUFC1, LDHA, LINC00207, LEP, RNF14, MICU1, PFKM, CCL16, MRPS11, MRPS14, TIMM13, POMC, RBBP9,
RPS15, DNAJA3, TOMM20, CFH, TACO1, GCDH, DNM1, METTL17, MPV17L2, NDUFA8, MLYCD, GSTA3, C1QL3, GRSF1, SIRT2, UPP1, SRBD1, GSTA2, MPIG6B, ACAD9, IGF1, AGA, INPP1, MCTP1, KYAT1,
WDR36, ACOT2, MRPL48, AASS, MRPL18, BCL2, TIMM23B, BDH1, NDUFS6, TEFM, MRPL53, TMPRSS13, ATIC, RHO, TEAD2, FTO, PKLR, MAOA, FEN1, LETM2, DNASE1L1, AGXT, VSX2, SACS, ATAD1,
SLC25A14, TMEM14C, ERCC2, INSR, CALCR, MRPS15, BAHCC1, MYOC, HSPA14, MTERF2, VIRMA, NOA1, ALDH4A1, LATS1, FPR3, NLRP3, PHKA2, FBF1, ATP5PF, MRRF, ESR1, POU5F1, IL6, NDUFAF2, SAG,
GLB1, DHFR2, ALDH6A1, AMPD1, COX16, MRPL28, SLC25A10, GSTZ1, PNKP, DMD, MB, NDUFB9, HOGA1, MAOB, ITPR1, DAZ2, MRPS30, CHCHD10, RPL5, CMPK1, MMUT, MRPL47, ALKBH1, CLPX, TENT4A,
DAZ1, PDE2A, GLDC, PCCB, MMD, ESR2, HMGCL, JUN, AK1, SHMT1, NANOG, DTYMK, PRIM1, TAFAZZIN, BHMT, CAPN13, APP, MSH6, NDUFB6, TNFSF10, CLEC3A, PKM, RPTOR, OPTN, ACE,
CARD17P, IRF2BP1, ANXA5, MRPS10, CHRDL2, KRTAP1-3, RBM23, PRKN, QARS, ATP5IF1, CHML, RPF1, MTHFD2L, MRPL2, MRPS24, NMNAT3, RARS2, MRPS16, C1QTNF6, TOP3A, NQO1, CLEC2B, MYH6, FGF21, LRCH4,
CLEC10A, CR1, UQCRC1, VDAC1, RPS10, PIN4, ITPR3, CAPN10, PURA, ABCB10, GARS1, SLC19A2, NPHS1, CMPK2, IBA57, FES, DNA2, PGK1, FOXJ3, HES4, CAD, GZMM, APTX, DNASE1L2, ATP5F1E,
OAZ3, NADK
